# catecholamine catabolic process

Organism: Homo sapiens
Source: miEAA, miRPathDB GO Biological process mature

microRNAs (1):
- hsa-miR-5000-5p
